ATPase-coupled lipid transmembrane transporter activity
Pseudomonas aeruginosa PAO1, Gene Ontology annotations

Enables the transfer of a solute or solutes from one side of a membrane to the other according to the reaction: ATP + H2O + lipid(in) = ADP + phosphate + lipid(out).

Identifier: GO:0034040
Synonyms: ATP-dependent lipid transmembrane transporter activity
Parent terms: is a ATPase-coupled transmembrane transporter activity; is a lipid transmembrane transporter activity
Aspect: molecular function
Evidence codes: IBA biological aspect of ancestor; IEA electronic annotation

Genes annotated directly (1):
- msbA (transporter MsbA): enables, IEA

Genes annotated directly: enables, IBA (5):
- PA0860 (ABC transporter ATP-binding protein/permease)
- PA1113 (ABC transporter ATP-binding protein/permease)
- PA1876 (ABC transporter ATP-binding protein/permease)
- PA3228 (ABC transporter ATP-binding protein/permease)
- PA4143 (toxin transporter)
